Organism: Mus musculus
Source: Rat Genome Database disease ontology annotations
Evidence codes: IEP expression pattern; IMP mutant phenotype; ISO sequence orthology

Genes annotated directly (20):
- Dock8 (dedicator of cytokinesis 8): ISO from ClinVar PMID:25741868
- C8a (complement component 8, alpha polypeptide): ISO from CTD PMID:9759902
- Hcn1 (hyperpolarization activated cyclic nucleotide gated potassium channel 1): ISO PMID:19409968
- Lrp2 (low density lipoprotein receptor-related protein 2): ISO from ClinVar PMID:24406863
- Sh2d1a (SH2 domain containing 1A): ISO from ClinVar
- Hcn2 (hyperpolarization-activated, cyclic nucleotide-gated K+ 2): ISO PMID:19409968
- Sash3 (SAM and SH3 domain containing 3): ISO from ClinVar PMID:25741868
- C8b (complement component 8, beta polypeptide): ISO from CTD PMID:8098723
- Fars2 (phenylalanine-tRNA synthetase 2, mitochondrial): ISO from ClinVar PMID:25741868
- Mefv (Mediterranean fever): ISO from ClinVar PMID:16378925
- Igf2 (insulin-like growth factor 2): ISO PMID:7521338
- Scn2a (sodium channel, voltage-gated, type II, alpha): ISO from ClinVar
- Crp (C-reactive protein, pentraxin-related): ISO from CTD PMID:14513990
- Ccr3 (C-C motif chemokine receptor 3): IMP PMID:19887061
- Gstp1 (glutathione S-transferase, pi 1): ISO PMID:9262228
- Col5a2 (collagen, type V, alpha 2): ISO from ClinVar PMID:25741868
- Ikzf1 (IKAROS family zinc finger 1): ISO from ClinVar PMID:25741868
- Plaur (plasminogen activator, urokinase receptor): disease progression, ISO PMID:21971819
- Chi3l1 (chitinase 3 like 1): IEP PMID:29391024
- Plau (plasminogen activator, urokinase): ISO PMID:20584616

Further genes annotated to more specific terms (64):
- Ache (acetylcholinesterase)
- Adam17 (a disintegrin and metallopeptidase domain 17)
- Aif1 (allograft inflammatory factor 1)
- Alb (albumin)
- Aqp4 (aquaporin 4)
- Atm (ataxia telangiectasia mutated)
- Bche (butyrylcholinesterase)
- Bdnf (brain derived neurotrophic factor)
- C9 (complement component 9)
- Camp (cathelicidin antimicrobial peptide)
- Cd274 (CD274 antigen)
- Cd46 (CD46 antigen, complement regulatory protein)
- Cfp (complement factor properdin)
- Clec12a (C-type lectin domain family 12, member a)
- Cnp (2',3'-cyclic nucleotide 3' phosphodiesterase)
- Cxcl1 (C-X-C motif chemokine ligand 1)
- Cysltr1 (cysteinyl leukotriene receptor 1)
- Cysltr2 (cysteinyl leukotriene receptor 2)
- Fcgr3 (Fc receptor, IgG, low affinity III)
- Fcgr4 (Fc receptor, IgG, low affinity IV)
- Ido1 (indoleamine 2,3-dioxygenase 1)
- Ifnar1 (interferon (alpha and beta) receptor 1)
- Ifngr1 (interferon gamma receptor 1)
- Il1rl1 (interleukin 1 receptor-like 1)
- Il21r (interleukin 21 receptor)
- Il4ra (interleukin 4 receptor, alpha)
- Il6 (interleukin 6)
- Ina (internexin neuronal intermediate filament protein, alpha)
- Irak4 (interleukin-1 receptor-associated kinase 4)
- Irf7 (interferon regulatory factor 7)
- Irf9 (interferon regulatory factor 9)
- Itgam (integrin alpha M)
- Lgals3 (lectin, galactose binding, soluble 3)
- Lgals9 (lectin, galactose binding, soluble 9)
- Marco (macrophage receptor with collagenous structure)
- Mbl2 (mannose-binding lectin (protein C) 2)
- Mir146 (microRNA 146)
- Mmp13 (matrix metallopeptidase 13)
- Mmp2 (matrix metallopeptidase 2)
- Mmp9 (matrix metallopeptidase 9)
- Ncr1 (natural cytotoxicity triggering receptor 1)
- Nfkb1 (nuclear factor of kappa light polypeptide gene enhancer in B cells 1, p105)
- Nfkb2 (nuclear factor of kappa light polypeptide gene enhancer in B cells 2, p49/p100)
- Ngf (nerve growth factor)
- Nod2 (nucleotide-binding oligomerization domain containing 2)
- Ntrk2 (neurotrophic tyrosine kinase, receptor, type 2)
- Parp1 (poly (ADP-ribose) polymerase family, member 1)
- Pdcd1 (programmed cell death 1)
- Plat (plasminogen activator, tissue)
- Poldip2 (polymerase (DNA-directed), delta interacting protein 2)
- Rela (Rela proto-oncogene, NFKB subunit)
- S100b (S100 protein, beta polypeptide, neural)
- Selp (selectin, platelet)
- Serping1 (serine (or cysteine) peptidase inhibitor, clade G, member 1)
- Slc11a1 (solute carrier family 11 (proton-coupled divalent metal ion transporters), member 1)
- Stat1 (signal transducer and activator of transcription 1)
- Stat2 (signal transducer and activator of transcription 2)
- Tlr2 (toll-like receptor 2)
- Tlr4 (toll-like receptor 4)
- Tlr7 (toll-like receptor 7)
- Tlr9 (toll-like receptor 9)
- Tnf (tumor necrosis factor)
- Trem1 (triggering receptor expressed on myeloid cells 1)
- Was (Wiskott-Aldrich syndrome)

Disease: meningitis
A central nervous system disease that is characterized by an inflammation of the pia-arachnoid meninges. It can be caused by growth of bacteria, fungi, or parasites within the subarachnoid space or by the growth of bacteria or viruses within the meningeal or ependymal cells.
Identifier: DOID:9471
Synonyms: meningitides; pachymeningitides; pachymeningitis
Parent terms: is a central nervous system disease; is a Inflammation
Child terms with annotated genes: viral meningitis (16); meningoencephalitis (7); fungal meningitis (3); aseptic meningitis (2); bacterial meningitis (42)
